# TUB

Organism: Homo sapiens
Source: miEAA, miRTarBase mature

microRNAs (17):
- hsa-miR-124-3p
- hsa-miR-128-3p
- hsa-miR-1297
- hsa-miR-181c-5p
- hsa-miR-221-3p
- hsa-miR-26a-5p
- hsa-miR-26b-5p
- hsa-miR-3177-5p
- hsa-miR-320a-3p
- hsa-miR-374c-3p
- hsa-miR-4465
- hsa-miR-4775
- hsa-miR-511-3p
- hsa-miR-653-5p
- hsa-miR-6867-5p
- hsa-miR-744-5p
- hsa-miR-940
